Organism: Rattus norvegicus
Source: miEAA, GO Annotations indirect mature

microRNAs (2):
- rno-let-7a-5p
- rno-miR-18a-5p

microRNA set: canonical Wnt signaling pathway involved in positive regulation of apoptotic process (GO:0044337)
